Organism: Homo sapiens
Source: GenCC gene-disease validity submissions

Genes (1):
- IL10RB (interleukin 10 receptor subunit beta): definitive (autosomal recessive, ClinGen) PMID:19890111 PMID:23158016; strong (autosomal recessive, Labcorp Genetics (formerly Invitae)) PMID:9463407 PMID:19890111; strong (autosomal recessive, PanelApp Australia) PMID:19890111 PMID:21519361

Disease: inflammatory bowel disease 25
Identifier: MONDO:0012941
